regulation of calcium ion transmembrane transport via high voltage-gated calcium channel
Macaca mulatta, Gene Ontology annotations

Any process that modulates the frequency, rate or extent of generation of calcium ion transmembrane transport via high voltage-gated calcium channel.

Identifier: GO:1902514
Parent terms: is a regulation of calcium ion transmembrane transport
Regulates: regulates calcium ion transmembrane transport via high voltage-gated calcium channel
Child terms with annotated genes: negative regulation of calcium ion transmembrane transport via high voltage-gated calcium channel (1)
Aspect: biological process
Evidence codes: IBA biological aspect of ancestor; IEA electronic annotation

Genes annotated directly (4):
- CACNA2D1 (calcium voltage-gated channel auxiliary subunit alpha2delta 1): involved in, IEA
- CACNG6 (calcium voltage-gated channel auxiliary subunit gamma 6): involved in, IBA
- CACNB1 (calcium voltage-gated channel auxiliary subunit beta 1): involved in, IEA
- CACNG1 (calcium voltage-gated channel auxiliary subunit gamma 1): involved in, IBA

Further genes annotated to more specific terms (1):
SESTD1
